Transcription factor: PBX3 (PBX homeobox 3)
Species: Homo sapiens
Database: ChEA3 tissue library, pancreas
Content: genes co-expressed with the factor in samples of this tissue

Co-expressed genes (300):
STXBP1, ENAM, TOX, PCDHA5, PGR, GRIA3, GNAI1, SYN1, RAB7A, NMNAT2, PDK3, SEPTIN3, CLIP3, RGS7, PIAS1, ST8SIA3, GNAO1, GPX3, RAB3C, IDS, PRLR, EPB41L3, CACNA2D2, PCLO, SCN3B,
LINGO2, ST18, CCNI, UBE2D3, CREB3L2, VEZF1, KCND3, GCH1, NAV1, CSRNP3, MAPK10, SNAP25, GPR75, CACNB2, TMEM178B, FGF12, HS6ST3, APC, LATS1, TMOD1, ELAPOR1, RTN1, VSTM2A, CDK5R2, CHST9,
RNF150, ELL2, MAP1B, RAB3B, MAP2, FAR2P2, MYO3A, ANKH, MTMR7, FMN2, FAM167A, GALNT13, SOX5, SIK3, NFASC, LRRC4, BCOR, KIAA0319, CNOT4, ENPP2, ZNF280B, WAC, A1CF, GABRB3, KCNIP1,
SERTM1, SCG3, KCNJ6, CACNA1D, JAKMIP2, LONRF2, PAX6, VAMP2, GPR135, CEP126, SLC25A53, DCAF10, NLGN1, ETV1, MAPK1IP1L, CYP4V2, CNNM1, CERKL, SLC36A4, HADHAP1, SYNJ1, TDRP, KLHL42, SMG7, HMGB3P32,
GRIK2, KIF5A, PDE8B, FXYD6, KCNC1, PDE3B, BRAF, WDFY3, SEC24D, DACH1, UBQLN2, AMMECR1LP1, AKAP11, USP30, NCAM1, PCDHB4, ABI2, MLIP, INA, PCSK2, ZNF571, CPEB3, PARM1, NRCAM, TMOD2,
CBLL1, CHN1, PCDHGA2, FRRS1L, PCDHGA7, USP2, ARMCX4, ZNF275, BSN, SHISA7, FOXP2, DSCAM, RCAN2, ATOSA, OCLM, ZFP3, MARK1, RP1-305G21.1, CLOCK, RP11-313C15.2, ABLIM1, RALGPS1, KSR2, SETBP1, SESN1,
HTR1F, GPRIN3, ESRRG, PAK3, MUC13, RP11-759A9.2, IQSEC3, AFF1, GNG4, LRRTM2, CTA-246H3.11, GGA2, SMARCA2, UNC79, RP11-713H12.2, ENPP1, SSR1, BACE1, ARFGEF3, CTXND1, CDH10, PPP4R4, RPL12P20, NCOA1, PHYHIPL,
BP-21201H5.1, HYDIN2, CPNE4, TPD52, PLAGL1, MARCHF4, IKZF4, LIG4, RP11-1113L8.6, TSHZ1, MFSD6, ZCCHC18, SLC6A4, PLPPR4, SEMA6D, DDI2, AC090960.1, PTH2R, TPM3P1, RUNX1T1, RAPGEF4, MIA2, GORASP2, DPY19L2, RP11-362B23.1,
SULT4A1, BCL9, MAGI2, FAP, DDX3P1, ATXN7, MTCO3P35, RP11-677N16.1, AC006355.3, UBE2QL1, HLF, TENM1, ADGRG2, PCDHGB3, TTC8, AC006133.3, CTA-246H3.8, PCDHB16, TSPAN7, FRS2, STXBP5L, TAB2, TCEAL2, TMEM200A, RCAN3,
WI2-1896O14.1, TMEM236, ST7, C1QTNF3-AMACR, MEF2A, UCN3, SLC8A2, RP11-484D4.3, KCNAB1, PAFAH1B1, KCNMA1, ARHGEF12, RNF180, ATMIN, RHOA, SLC7A8, RP11-393I23.3, SEC24B, CTTNBP2, HIPK2, MBD5, HECTD2, TPP1, ZNF507, RNF38,
CAMK2N2, VPS37A, STXBP6, TMX4, MAP7D2, PCDHB6, RAP1A, DCP1B, PAPPA2, DYNLT3P1, STIM2, MYEF2, ZBED3, GPRASP3, SEMA3E, EPM2AIP1, PTP4A1P7, FAM135A, ZNF462, MAMLD1, MYT1, BRD3OS, FOXO1, RP11-247I13.6, SLC35F4,
TIAM1, HMGB3P7, RP11-70K10.2, RP11-640N20.5, CTC-325H20.7, PLCE1, ENPP5, KL, FGF14, UHRF2P1, RP11-382B18.5, PXK, NIP7P3, NCOA6, SGPP2, UBR3, ITPR1, TXNDC11, FAR2P3, RSBN1, RAB36, AP3M1, UNC13A, ARCN1, NRXN1
